Acinetobacter sp. T4: curated Gene Ontology annotations
Source: UniProt-GOA
Evidence codes: ISS sequence or structural similarity

cytoplasm (cellular component, GO:0005737)
- gyrB (DNA gyrase subunit B): located in, ISS
